daf-16 (Forkhead box protein O) (part 3 of 4)
Caenorhabditis elegans, GTRD 18.06

Method: at least one ChIP-seq meta-cluster of the factor in the promoter, -1000 to +100 bp from the transcription start site

Bound genes, continued:
gas-1, gasr-8, gba-1, gba-3, gba-4, gbas-1, gbb-1, gbb-2, gbh-1, gbh-2, gcc-1, gck-1, gcl-1, gclm-1, gcn-1, gcn-2, gcs-1, gcsh-2, gcst-1, gcy-11, gcy-28, gcy-33, gcy-35, gda-1, gdh-1,
gei-13, gei-17, gei-8, gem-1, gem-4, ger-1, gex-3, gex-4, gfat-1, gfi-1, gfi-2, gfi-3, gfm-1, gfrl-1, ggtb-1, ghi-1, gid-1, gid-2, git-1, glam-1, glb-1, glb-11, glb-5, glb-8, gld-2,
gld-3, gld-4, gldc-1, gldi-11, gldi-2, gldi-3, gldi-4, gldi-7, gldi-8, gldr-2, glit-1, gln-1, gln-3, glo-1, glo-4, glod-4, glp-4, glr-3, glr-6, glrx-10, glrx-22, glrx-3, gly-12, gly-13, gly-20,
gly-5, gly-6, gly-7, gmeb-1, gmpr-1, gmps-1, golg-2, golg-4, gon-2, gon-4, gop-1, got-1.2, got-2.2, gpa-1, gpa-12, gpa-17, gpa-7, gpa-9, gpap-1, gpcp-2, gpd-2, gpdh-2, gpdh-3, gphr-1, gpi-1,
gpr-158, gpr-2, gpx-1, gpx-6, gpx-7, gras-1, grk-1, grl-11, grl-15, grl-2, grld-1, grsp-3, grwd-1, gsa-1, gskl-1, gsnl-1, gsox-1, gsp-1, gsp-2, gspd-1, gsr-1, gss-1, gst-1, gst-13, gst-19,
gst-2, gst-20, gst-22, gst-27, gst-28, gst-29, gst-33, gst-36, gst-38, gst-4, gst-42, gst-43, gst-5, gst-7, gst-9, gstk-1, gstk-2, gsto-1, gsto-3, gsy-1, gta-1, gtap-2, gtbp-1, gtf-2E2, gtl-1,
gtnt-2, gtnt-28, gtnt-42, gtsf-1, guk-1, gut-2, gyf-1, gyg-1, H01A20.2, H01A20.3, H01A20.4, H01A20.5, H01M10.1, H03A11.4, H03A11.5, H04D03.5, H05C05.1, H06A10.3, H06A10.t1, H06H21.8, H06I04.10, H06I04.11, H06I04.12, H06I04.13, H06I04.8,
H06I04.9, H08J11.11, H08J11.13, H08J11.3, H08J11.5, H08J11.7, H08J11.8, H08J11.t1, H08J11.t2, H08J11.t3, H08J11.t4, H08J11.t5, H09I01.2, H09I01.4, H10D12.2, H10D18.1, H10E21.1, H11E01.2, H12D21.9, H12I19.115, H13N06.10, H13N06.2, H13N06.9, H14A12.3, H14A12.8,
H14N18.6, H15M21.1, H16O14.76, H18N23.2, H19M22.10, H20E11.1, H20E11.3, H20J04.6, H21P03.4, H21P03.5, H21P03.6, H21P03.8, H22K11.8, H24G06.2, H27M09.5, H27M09.6, H28G03.2, H28G03.7, H28G03.8, H35N09.2, H35N09.3, H35N09.4, H35N09.t1, H35N09.t2, H36L18.5,
H36N01.1, H36N01.2, H36N01.3, H36N01.4, H37A05.6, H38K22.8, H40L08.2, H40L08.6, H41C03.1, H41C03.3, H42K12.3, H43E16.1, hacd-1, hach-1, hacl-1, hadb-1, haf-1, haf-2, haf-3, haf-6, haf-9, hal-3, haps-1, har-1, hars-1,
hasp-1, hat-1, hbl-1, hcp-1, hcp-3, hcp-4, hcp-6, hda-1, hda-11, hda-4, hda-6, hecd-1, hel-1, hex-2, hex-3, hgap-1, hgap-2, hgo-1, hgrs-1, hid-1, hif-1, hil-1, hil-7, him-10, him-17,
him-19, him-4, hinf-1, hint-3, hip-1, hipr-1, hir-1, his-15, his-24, his-3, his-35, his-37, his-38, his-4, his-40, his-41, his-5, his-59, his-6, his-60, his-61, his-62, his-67, his-68, his-7,
his-71, his-8, hizr-1, hlb-1, hlh-1, hlh-11, hlh-13, hlh-2, hlh-30, hmbx-1, hmg-1.1, hmg-1.2, hmg-11, hmg-20, hmg-4, hmg-6, hmgr-1, hmgs-1, hmit-1.1, hmit-1.3, hmp-1, hmr-1, hop-1, hpd-1, hphd-1,
hpk-1, hpo-10, hpo-11, hpo-18, hpo-2, hpo-26, hpo-27, hpo-29, hpo-34, hpo-40, hpo-8, hpo-9, hpr-17, hpr-9, hprt-1, hrde-4, hrg-1, hrg-10, hrg-11.2, hrg-11.3, hrg-3, hrg-5, hrg-7, hrg-9, hrpa-1,
hrpa-2, hrpf-1, hrpf-2, hrpk-1, hrpl-1, hrpr-1, hrpu-1, hrpu-2, hsb-1, hsp-1, hsp-110, hsp-12.6, hsp-16.11, hsp-16.2, hsp-16.20, hsp-16.21, hsp-16.41, hsp-3, hsp-4, hsp-43, hsp-6, hsp-60, hsp-70, hsp-90, hsr-9,
hst-2, hst-6, htt-1, htz-1, hum-1, hum-2, hum-4, hum-8, hut-1, hxk-2, hxk-3, hyl-1, hyl-2, hyls-1, iars-1, icd-1, icd-2, icl-1, icp-1, idh-1, idh-2, idha-1, idhb-1, idhg-1, idhg-2,
idpb-4, idpp-5, ifb-1, ifbp-1, ifc-1, ifc-2, ifd-1, ifd-2, ife-2, ife-3, ife-4, ifet-1, iff-2, ifg-1, ifo-1, ift-43, ift-81, ify-1, igdb-2, ikb-1, ikke-1, ile-1, ile-2, ilkp-1, ilys-5,
ima-1, ima-2, imb-1, imb-2, imb-3, immp-1, immt-1, imp-2, imp-3, impt-1, ina-1, inft-2, inpp-5K, ins-11, ins-12, ins-33, ins-35, ins-39, ins-7, intk-1, ints-1, ints-11, ints-2, ints-4, ints-9,
inx-12, inx-13, inx-15, inx-16, inx-7, ipgm-1, ipla-1, ipla-2, ipla-6, ipla-7, ippk-1, ire-1, irg-1, irg-4, irg-7, irk-3, irld-46, irld-6, irx-1, iscu-1, islo-1, isp-1, ist-1, istr-1, isw-1,
itsn-1, itx-1, ivd-1, ivns-1, JC8.17, jhdm-1, jkk-1, jmjc-1, jmjd-1.2, jmjd-3.1, jmjd-4, jph-1, jtr-1, jun-1, K01A12.9, K01A12.t2, K01A12.t4, K01A12.t5, K01A2.10, K01A2.3, K01A6.13, K01A6.14, K01A6.t1, K01D12.18, K01G5.10,
K01G5.11, K02A11.10, K02A11.11, K02A11.12, K02A11.5, K02A11.6, K02A11.7, K02A11.8, K02A11.9, K02A4.10, K02A4.11, K02A4.12, K02A4.14, K02A4.3, K02A4.4, K02A4.6, K02A4.7, K02A4.9, K02A4.t1, K02A6.3, K02B9.10, K02B9.6, K02B9.7, K02B9.9, K02C4.2,
K02C4.5, K02C4.7, K02C4.8, K02D10.4, K02D10.8, K02E10.4, K02E10.6, K02E2.11, K02E2.7, K02E7.6, K02F2.11, K02F3.15, K02F3.2, K02F3.9, K02G10.14, K02G10.9, K02H8.6, K03A11.5, K03B8.15, K03B8.18, K03B8.t1, K03C7.10, K03C7.11, K03C7.13, K03C7.14,
K03C7.4, K03C7.5, K03C7.6, K03C7.7, K03C7.8, K03C7.9, K03E5.6, K03H1.11, K03H1.19, K03H9.10, K03H9.7, K04A8.1, K04A8.11, K04A8.t2, K04A8.t3, K04B12.2, K04B12.8, K04C1.2, K04C1.3, K04C2.10, K04C2.11, K04C2.3, K04C2.t1, K04C2.t2, K04C2.t3,
K04D7.11, K04D7.12, K04D7.15, K04D7.17, K04D7.8, K04D7.9, K04F10.1, K04F10.7, K04G2.10, K04G2.13, K04G2.14, K04G2.7, K04G2.9, K04G7.1, K04H4.12, K05B2.9, K05C4.2, K05F1.10, K05F1.12, K05F1.6, K05F6.10, K05F6.4, K05G3.6, K06A4.13, K06A4.7,
K06A4.t1, K06A9.2, K06A9.3, K06B9.2, K06G5.10, K06G5.5, K06G5.6, K06G5.8, K06H7.2, K07A1.10, K07A1.14, K07A1.15, K07A1.19, K07A3.4, K07A9.5, K07A9.6, K07B1.4, K07B1.7, K07C10.2, K07C10.3, K07C10.6, K07C10.t1, K07C5.11, K07C5.13, K07C5.16,
K07C5.2, K07C5.3, K07D4.1, K07D4.2, K07E1.1, K07E1.2, K07E3.1, K07E3.4, K07F5.12, K07F5.21, K07G5.5, K07H8.14, K08A8.4, K08A8.8, K08B12.10, K08B12.12, K08B12.6, K08B12.9, K08B4.41, K08B5.2, K08B5.4, K08B5.5, K08B5.t1, K08B5.t2, K08C7.9,
K08D12.3, K08D8.3, K08D8.5, K08D8.6, K08E4.12, K08E4.2, K08E4.3, K08E5.10, K08E5.7, K08E7.11, K08E7.t1, K08F11.6, K08F11.7, K08F11.8, K08F4.13, K08F4.14, K08F4.3, K08F8.12, K08F9.1, K08F9.3, K08F9.4, K08G2.16, K08H10.13, K08H10.14, K08H10.15,
K08H10.6, K08H2.t1, K09A11.1, K09A11.t1, K09A9.9, K09C4.1, K09C4.5, K09C8.11, K09C8.7, K09C8.t1, K09D9.1, K09E2.3, K09E3.7, K09E9.12, K09E9.4, K09E9.5, K09E9.9, K09F5.9, K09G1.1, K09H9.1, K09H9.5, K09H9.7, K10B2.4, K10B3.5, K10B4.8,
K10B4.9, K10C3.10, K10C3.4, K10C3.8, K10C3.9, K10C8.5, K10C8.t1, K10D11.5, K10D2.10, K10D2.5, K10D3.6, K10D3.9, K10D6.10, K10D6.14, K10D6.20, K10D6.23, K10D6.7, K10F12.1, K10G4.13, K10H10.11, K11C4.11, K11C4.6, K11C4.9, K11C4.t1, K11D12.13,
K11D2.4, K11D9.10, K11D9.3, K11D9.6, K11D9.7, K11D9.8, K11E4.1, K11E4.10, K11E4.11, K11E4.7, K11E4.9, K11E4.t1, K11E4.t2, K11E4.t3, K11E4.t5, K11E4.t6, K11G12.6, K11H12.11, K11H12.12, K11H12.13, K11H12.8, K11H12.t1, K11H3.11, K11H3.13, K11H3.3,
K11H3.9, K11H3.t2, K12B6.9, K12C11.3, K12C11.6, K12D12.5, K12F2.3, K12F2.4, K12G11.11, K12G11.12, K12G11.14, K12G11.7, K12G11.8, K12G11.9, K12H4.5, K12H6.12, kars-1, kat-1, kbp-3, kbp-4, kbp-5, kbrl-1, kcc-1, kcc-2, kcmf-1,
kcnl-4, kdin-1, kel-1, kel-3, kel-8, ketn-1, kgb-1, kgb-2, kin-1, kin-10, kin-14, kin-18, kin-2, kin-20, kin-29, kin-3, kin-4, klc-1, kle-2, klf-1, klf-3, klo-1, klp-11, klp-13, klp-15,
klp-16, klp-18, klp-4, klp-7, knl-2, knl-3, kola-2, kola-4, kola-5, kqt-2, kri-1, ksr-2, kup-1, kvs-3, kynu-1, lact-1, lact-2, lact-3, lact-4, lact-6, lact-7, lact-8, lact-9, lap-2, larp-1,
larp-5, latd-1, lbp-1, lbp-2, lbp-3, lbp-4, lbp-5, lbp-6, lbp-7, lbp-9, lcmt-1, ldb-1, ldh-1, ldp-1, lea-1, lec-1, lec-10, lec-11, lec-12, lec-2, lec-3, lec-4, lec-5, lec-6, lec-7,
lec-9, lect-2, lelo-4, lem-3, lem-4, lep-2, lep-5, let-19, let-23, let-391, let-413, let-504, let-522, let-526, let-607, let-630, let-7, let-70, let-716, let-721, let-767, let-805, let-858, let-92, let-99,
letm-1, lev-1, lev-11, lev-8, lev-9, lex-1, lfe-2, lfi-1, lgc-25, lgc-34, lgc-52, lgg-1, lgg-2, lgg-3, lgl-1, lgmn-1, lhgd-1, lias-1, lid-1, lido-13, lido-15, lido-16, lido-7, lig-1, lig-4,
lim-9, lin-10, lin-13, lin-14, lin-15B, lin-2, lin-23, lin-24, lin-25, lin-28, lin-35, lin-36, lin-38, lin-40, lin-42, lin-45, lin-46, lin-49, lin-5, lin-52, lin-53, lin-54, lin-59, lin-61, lin-66,
lin-7, lin-9, linc-100, linc-105, linc-107, linc-108, linc-117, linc-118, linc-119, linc-123, linc-125, linc-126, linc-129, linc-131, linc-133, linc-138, linc-143, linc-15, linc-150, linc-153, linc-167, linc-171, linc-2, linc-22, linc-27,
linc-33, linc-34, linc-35, linc-43, linc-44, linc-46, linc-48, linc-50, linc-54, linc-55, linc-57, linc-58, linc-60, linc-61, linc-69, linc-73, linc-78, linc-79, linc-8, linc-81, linc-82, linc-83, linc-84, linc-90, linc-91,
linc-92, linc-95, linc-96, linc-97, lipl-2, lipl-5, lipl-6, lips-17, lips-5, lipt-1, lir-3, lis-1, lit-1, LLC1.120, lmd-1, lmd-2, lmd-3, lmn-1, lmp-1, lmp-2, lmtr-3, lnp-1, lntl-1, lon-2, lpd-3,
lpd-7, lpd-9, lpin-1, lpr-3, lpr-5, lrk-1, lro-1, lron-10, lron-12, lron-13, lron-3, lron-7, lron-8, lrpr-1, lsd-1, lsl-1, lsm-1, lsm-5, lsm-6, lsm-7, lst-5, lst-6, lsy-12, lsy-13, lsy-2,
lsy-22, ltah-1.2, ltd-1, luc-7L3, lys-2, lys-5, lys-7, lys-8, M01A8.1, M01B12.4, M01E10.5, M01E10.t1, M01E10.t2, M01E5.3, M01E5.t1, M01F1.4, M01H9.3, M01H9.4, M01H9.6, M01H9.9, M02B1.3, M02B7.2, M02D8.3, M02F4.1, M02F4.11,
M02F4.12, M02F4.t1, M02F4.t2, M02H5.8, M03A1.3, M03C11.1, M03C11.3, M03F4.10, M03F4.12, M03F4.13, M03F4.6, M03F8.8, M04B2.10, M04B2.12, M04B2.13, M04C3.1, M04C3.2, M04C3.5, M04C9.3, M04D5.3, M04F3.4, M05B5.7, M05B5.9, M106.3, M106.6,
M110.3, M116.2, M116.5, M117.1, M117.11, M117.12, M117.3, M142.5, M163.11, M163.12, M163.13, M163.15, M163.17, M163.19, M163.20, M163.t2, M176.14, M18.11, M18.12, M18.6, M28.10, M28.13, M28.8, M57.3, M57.t1,
M6.10, M60.11, M60.12, M60.14, M60.15, M60.4, M60.6, M7.15, M7.8, M70.5, M79.10, M79.11, M79.12, M79.14, M79.15, M79.6, M88.10, maa-1, mab-10, mab-20, mab-21, maco-1, madd-3, madf-10, madf-11,
madf-2, madf-4, madf-6, madf-9, maf-1, mage-1, magu-2, mai-1, mai-2, mak-1, mak-2, malt-1, manf-1, mans-1, mans-3, mans-4, maoc-1, maph-1.1, marb-1, marc-2, marc-4, marc-6, mars-1, mask-1, mat-1,
math-20, math-21, math-27, math-33, math-34, math-37, math-41, math-45, max-2, mbd-2, mbf-1, mbk-1, mbk-2, mboa-2, mboa-3, mboa-6, mboa-7, mca-2, mca-3, mccc-1, mcd-1, mce-1, mcm-10, mcm-2, mcm-3,
mcm-4, mcm-5, mcm-6, mcm-7, mcrs-1, mct-4, mct-6, mcu-1, mdf-1, mdf-2, mdh-1, mdh-2, mdl-1, mdt-1.2, mdt-18, mdt-19, mdt-22, mdt-26, mdt-6, mdt-8, mdt-9, mec-10, mec-12, mec-17, mecr-1,
mef-2, meg-3, mei-2, meic-1, mek-1, mekk-3, mel-26, mel-28, mel-32, mel-46, melo-1, memb-1, memo-1, men-1, mep-1, mes-2, mes-6, mesp-1, met-1, metl-1, metl-2, metl-6, metr-1, mett-10, mev-1,
mex-1, mfap-1, mfb-1, mff-1, mfsc-1, mfsd-11, mfsd-13.1, mfsd-8.1, mgrn-1, mics-1, micu-3, mif-1, mif-2, mif-3, mif-4, mig-1, mig-10, mig-15, mig-17, mig-2, mig-22, mig-23, mig-38, mig-5, miga-1,
mir-124, mir-1830, mir-1831, mir-2, mir-2210, mir-2213, mir-2214, mir-2216, mir-2218.2, mir-228, mir-229, mir-231, mir-239.1, mir-239.2, mir-241, mir-243, mir-248, mir-253, mir-264, mir-270, mir-271, mir-34, mir-354, mir-355, mir-42,
mir-43, mir-44, mir-47, mir-48, mir-4815, mir-49, mir-4920, mir-4929, mir-4932, mir-4934, mir-4936, mir-52, mir-53, mir-54, mir-55, mir-5549, mir-5550, mir-5551, mir-5553, mir-5592.1, mir-5595, mir-56, mir-58.1, mir-60, mir-64,
mir-65, mir-66, mir-70, mir-72, mir-73, mir-74, mir-75, mir-77, mir-79, mir-80, mir-8186.2, mir-8192, mir-8196.1, mir-8204, mir-8208, mir-8209, mir-83, mir-87, mir-90, mis-12, misc-1, mix-1, miz-1, mlc-1, mlc-2,
mlc-3, mlc-5, mlcd-1, mlk-1, mlt-7, mlt-9, mma-1, mmad-1, mmcm-1, mml-1, mnk-1, moa-2, mob-1, mob-2, moc-1, moc-6, mocs-1, moe-3, mog-1, mog-3, mog-4, mog-5, mog-7, mogs-1, mom-1,
mop-25.1, mpc-1, mpdu-1, mpk-2, mppb-1, mpst-1, mpst-3, mpz-3, mpz-5, mrck-1, mrg-1, mrp-2, mrp-3, mrp-5, mrpl-11, mrpl-12, mrpl-13, mrpl-15, mrpl-17, mrpl-18, mrpl-20, mrpl-23, mrpl-28, mrpl-34, mrpl-35,
mrpl-36, mrpl-37, mrpl-39, mrpl-40, mrpl-45, mrpl-47, mrpl-49, mrpl-55, mrpl-9, mrpr-1, mrps-16, mrps-17, mrps-18A, mrps-18B, mrps-18C, mrps-21, mrps-28, mrps-31, mrps-35, mrps-7, mrps-9, mrt-2, msa-1, msh-5, msp-38,
msp-52, msra-1, mtch-1, mtcu-2, mth-2, mthf-1, mtl-1, mtm-1, mtm-10, mtm-3, mtm-5, mtm-9, mtr-4, mtss-1, mtx-1, mul-1, mup-2, mus-101, mut-15, mut-16, mut-7, mvb-12, mvk-1, mxl-2, mxl-3,
myrf-1, myrf-2, mys-1, nac-3, nadk-2, nap-1, nape-1, nape-2, nas-10, nas-15, nas-29, nas-39, nasp-1, nasp-2, natb-1, natc-1, nath-10, nbet-1, ncbp-1, nceh-1, nck-1, ncl-1, ncr-1, ncs-2, ncs-3,
ncs-4, ncs-5, ncx-6, ndab-1, ndab-2, ndc-80, ndk-1, ndrr-2, ndua-13, ndua-2, ndua-5, ndua-7, ndua-8, ndub-7, ndub-8, nduc-2, nduf-11, nduf-2.2, nduf-9, ndus-8, nduv-2, nduv-3, ndx-1, ndx-6, nefr-1,
nep-22, nep-25, nep-26, nex-1, nex-2, nfki-1, nfm-1, nfx-1, nfya-1, nfyc-1, ngat-1, nhl-2, nhl-3, nhr-1, nhr-104, nhr-105, nhr-107, nhr-108, nhr-109, nhr-11, nhr-110, nhr-114, nhr-117, nhr-119, nhr-12,
nhr-120, nhr-121, nhr-123, nhr-13, nhr-130, nhr-131, nhr-132, nhr-133, nhr-134, nhr-135, nhr-136, nhr-137, nhr-142, nhr-143, nhr-144, nhr-151, nhr-152, nhr-154, nhr-156, nhr-161, nhr-168, nhr-17, nhr-173, nhr-177, nhr-178,
nhr-182, nhr-184, nhr-19, nhr-193, nhr-201, nhr-202, nhr-203, nhr-206, nhr-207, nhr-208, nhr-209, nhr-212, nhr-228, nhr-23, nhr-232, nhr-237, nhr-238, nhr-246, nhr-255, nhr-256, nhr-28, nhr-280, nhr-287, nhr-291, nhr-3,
nhr-31, nhr-32, nhr-34, nhr-35, nhr-40, nhr-42, nhr-43, nhr-44, nhr-46, nhr-47, nhr-48, nhr-49, nhr-50, nhr-55, nhr-56, nhr-57, nhr-58, nhr-59, nhr-60, nhr-61, nhr-64, nhr-65, nhr-66, nhr-68, nhr-69,
nhr-71, nhr-76, nhr-78, nhr-79, nhr-8, nhr-80, nhr-83, nhr-87, nhr-88, nhr-90, nhr-92, nhr-94, nhr-97, nhr-98, nhr-99, nhx-1, nhx-2, nhx-3, nhx-4, nhx-5, nid-1, nifk-1, nipa-1, nipi-3, nit-1,
nkat-3, nkb-1, nkb-3, nlf-1, nlp-27, nlp-28, nlp-29, nlp-31, nlp-34, nlp-4, nlp-40, nlp-76, nlt-1, nmad-1, nmat-2, nmgp-1, nmt-1, nmy-2, nnt-1, nob-1, nobh-1, noca-1, noca-2, nog-1, nol-10,
nol-16, nol-56, nol-58, nol-6, nono-1, nonu-1, nop-1, nos-3, nosr-1, npp-11, npp-12, npp-13, npp-14, npp-15, npp-16, npp-18, npp-19, npp-20, npp-21, npp-23, npp-3, npp-7, npp-8, npp-9, npr-23,
npr-30, nprt-1, nra-2, nra-4, nrde-2, nrde-4, nrf-6, nrfl-1, nrsn-1, nse-1, nse-4, nsf-1, nspa-9, nspc-17, nspd-11, nspd-7, nspe-4, nspf-1, nspg-10, nspg-14, nspg-3, nspg-6, nspg-9, nsph-1.1, nssp-53,
nssp-71, nssp-73, nssp-8, nstp-10, nstp-2, nstp-4, nstp-6, nstp-8, nsun-5, nsy-1, nsy-4, nta-1, ntl-11, ntl-2.1, ntl-3, ntl-4, nuaf-1, nuaf-6, nuaf-7, nuc-1, nucb-1, nucl-1, num-1, nuo-1, nuo-2,
nuo-3, nuo-6, nurf-1, nxf-1, nxnr-1, nxt-1, oac-14, oac-20, oac-3, oac-33, oac-46, oac-49, oac-50, oac-6, oac-7, oatr-1, oaz-1, obr-4, ocr-3, ocrl-1, odc-1, odd-1, odd-2, oga-1, ogt-1,
ooc-3, orc-1, orc-3, orc-5, osgn-1, osm-11, ost-1, osta-3, ostb-1, ostd-1, ostf-4, otpl-3, otub-1, otub-2, oxy-5, paa-1, pab-1, pab-2, pabp-2, pac-1, paf-2, pafo-1, paic-1, pak-2, pals-14,
pals-15, pals-19, pals-2, pals-20, pals-22, pals-24, pals-26, pals-27, pals-31, pals-32, pals-33, pals-34, pals-39, pals-6, pamn-1, pan-1, panl-2, panl-3, pap-1, paqr-1, par-1, par-2, par-3, par-5, pas-2,
pas-3, pas-4, pas-5, pas-6, pas-7, pash-1, pat-10, pat-12, pat-3, pat-4, pat-6, patr-1, pbo-4, pbrm-1, pbs-1, pbs-3, pbs-7, pcaf-1, pcbd-1, pcca-1, pccb-1, pcf-11, pch-2, pck-1, pck-2,
pcm-1, pcmd-1, pcn-1, pcp-1, pcp-2, pcp-3, pcp-4, pcrg-1, pcyt-1, pcyt-2.2, PDB1.1, pde-12, pde-4, pde-6, pdhk-2, pdi-1, pdi-2, pdi-3, pdi-6, pdp-1, pdr-1, pdtf-1, pdzd-8, peb-1, pek-1,
pelo-1, penr-1, pept-1, pept-2, perm-3, pes-4, pes-9, pezo-1, pfas-1, pfd-1, pfd-4, pfd-6, pfkb-1.1, pfkb-1.2, pfn-2, pfs-2, pgam-5, pgap-3, pges-2, pghm-1, pgk-1, pgm-1, pgm-3, pgp-1, pgp-13,
pgp-2, pgp-3, pgp-6, pgp-9, pgph-2, pgph-3, pha-2, pha-4, phaf-1, phb-1, phb-2, phdh-1, phf-10, phf-14, phf-15, phf-34, phip-1, phka-1, phm-2, pho-11, pho-14, pho-7, pho-9, phy-2, picd-1,
pifk-1B, pigb-1, pigc-1, pigl-1, pigm-1, pign-1, pigq-1, pigt-1, piit-1, piki-1, pinn-1, pir-1, pir-2, pisy-1, pitp-1, pitr-1, pix-1, pkc-1, pkc-2, pkc-3, pkd-2, pkg-2, pkhm-2, plc-2, plc-4,
pld-1, plin-1, plk-1, plp-1, plp-2, plpp-1.2, plpp-1.3, plrg-1, pmk-2, pmk-3, pmlr-1, pmp-1, pmp-2, pmp-3, pmp-4, pmp-5, pmpl-1, pms-2, pmt-1, pmt-2, pnc-1, pnk-1, pnk-4, pnn-1, pnp-1,
pnpt-1, pod-2, pola-1, pold-1, pole-4, polh-1, polq-1, poml-2, poml-3, popl-1, pot-1, ppcd-1, ppfr-1, ppfr-2, ppfr-4, ppgn-1, pph-4.1, pph-5, ppk-1, ppk-3, ppm-1.A, ppm-1.G, ppm-1.H, ppm-2, pptr-1,
pptr-2, ppw-1, pqbp-1.2, pqe-1, pqm-1, pqn-16, pqn-18, pqn-20, pqn-21, pqn-24, pqn-27, pqn-37, pqn-39, pqn-41, pqn-42, pqn-48, pqn-51, pqn-52, pqn-59, pqn-62, pqn-65, pqn-70, pqn-71, pqn-80, pqn-87,
pqn-89, praf-3, prcc-1, prdx-2, prel-1, prel-3, pri-2, prk-1, prk-2, prmn-1, prmt-1, prmt-5, pro-1, prom-1, prp-18, prp-19, prp-31, prp-40, prp-6, prp-8, prp-9, prpf-4, prps-1, prx-1, prx-12,
prx-13, prx-19, prx-3, prx-6, pry-1, psa-3, psd-1, psf-1, psme-4, pssy-1, ptc-1, ptp-4A2, ptpn-22, ptr-11, ptr-24, ptr-4, ptr-5, ptrn-1, pud-3, puf-12, puf-9, pugs-9, pup-2, pus-1, pvf-1,
pxd-1, pxmp-4, pyc-1, pycr-1, pygl-1, pygo-1, pyk-2, pyp-1, pyr-1, pzls-1, R01B10.2, R01B10.7, R01E6.11, R01E6.16, R01E6.19, R01H2.4, R01H5.2, R01H5.t1, R02D3.8, R02D5.14, R02D5.15, R02D5.16, R02D5.17, R02D5.18, R02D5.22,
R02D5.3, R02E12.11, R02E12.9, R02F11.3, R02F2.1, R03D7.2, R03E1.5, R03E1.t1, R03E1.t2, R03E9.10, R03E9.6, R03E9.7, R03E9.8, R03E9.9, R03G5.6, R03G8.4, R03H10.1, R04A9.t1, R04B5.5, R04B5.6, R04D3.13, R04D3.14, R04D3.t2, R04D3.t3, R04D3.t5,
R04E5.16, R04E5.17, R04E5.8, R04E5.9, R04E5.t3, R04E5.t5, R04E5.t6, R04F11.11, R04F11.2, R04F11.5, R04F11.8, R04F11.t1, R05D7.2, R05D7.9, R05F9.14, R05F9.9, R05G6.10, R05G6.4, R05G6.5, R05G9.1, R05H5.3, R06C1.10, R06C1.4, R06C1.8, R06F6.12,
R06F6.8, R07A4.5, R07B1.16, R07B1.18, R07B1.20, R07B1.23, R07B1.5, R07B5.2, R07B7.10, R07B7.8, R07E3.1, R07E3.4, R07E3.9, R07E4.1, R07E4.3, R07E4.5, R07E4.8, R07E4.9, R07E5.16, R07E5.4, R07E5.7, R07G3.12, R07G3.16, R07G3.7, R07H5.14,
R07H5.16, R08C7.11, R08C7.12, R08C7.16, R08D7.4, R08D7.8, R08E3.3, R08E5.1, R08F11.1, R08H2.16, R08H2.8, R09A1.3, R09A8.6, R09E10.13, R09E10.15, R09E10.8, R09E10.t1, R09E12.9, R09F10.1, R09F10.15, R09F10.16, R09F10.8, R09H10.3, R09H10.5, R102.7,
R106.6, R106.8, R107.2, R107.5, R10A10.3, R10D12.13, R10E11.10, R10E11.5, R10E11.6, R10E11.9, R10E12.5, R10E12.8, R10E4.1, R10E4.11, R10E4.9, R10E8.10, R10E8.3, R10E8.4, R10E8.6, R10E8.8, R10E9.3, R10F2.5, R11.t1, R11.t2, R11.t3,
R119.5, R11A5.6, R11B5.11, R11B5.12, R11B5.3, R11B5.5, R11B5.t1, R11B5.t2, R11E3.1, R11E3.16, R11F4.1, R11H6.2, R11H6.5, R12B2.10, R12B2.12, R12B2.6, R12B2.7, R12B2.9, R12C12.13, R12C12.5, R12C12.6, R12C12.8, R12C12.9, R12E2.13, R12E2.18,
R12G8.3, R12G8.4, R13.6, R13A1.13, R13A1.14, R13A5.16, R13A5.7, R13D7.5, R13G10.5, R13H4.11, R13H4.13, R13H4.2, R13H4.5, R13H4.6, R13H8.4, R144.16, R148.3, R151.1, R151.11, R151.12, R151.14, R153.5, R160.11, R166.11, R166.8,
R186.11, R186.3, R186.8, R193.2, R31.2, R31.4, R31.6, R31.7, R52.11, R53.11, R53.4, R53.5, R53.9, R74.11, R74.7, rab-1, rab-11.1, rab-14, rab-18, rab-19, rab-3, rab-5, rab-6.2, rab-7, rab-8,
rabi-1, rabn-5, rabr-1, rabs-5, rad-23, rad-50, rad-51, rad-54.L, rad-54.L2, rae-1, ragc-1, ran-1, ran-2, ran-3, ran-4, ran-5, rars-1, ras-2, rbbp-5, rbc-1, rbc-2, rbd-1, rbf-1, rbg-1, rbg-2,
rbg-3, rbm-12, rbm-22, rbm-25, rbm-26, rbm-28, rbm-3.1, rbm-3.2, rbm-39, rbm-42, rbm-5, rbm-7, rbmx-2, rbpl-1, rbr-2, rbx-1, rbx-2, rcd-1, rcor-1, rde-12, rde-2, rde-4, rde-8, ref-1, reps-1,
ret-1, rfc-1, rfc-2, rfc-4, rfip-1, rfl-1, rfp-1, rft-1, rga-1, rga-8, rga-9, rgr-1, rgs-1, rgs-5, rgs-7, rha-1, rheb-1, rhgf-3, rhi-1, rhr-1, rhr-2, rhy-1, rib-1, rib-2, ric-19,
ric-3, ric-7, rict-1, rif-1.1, rig-1, rig-6, ril-1, ril-2, rilp-1, riok-1, riok-3, rips-1, rmd-2, rme-1, rme-4, rme-8, rml-1, rml-3, rml-4, rml-5, rncs-1, rnf-1, rnf-121, rnf-145, rnh-1.0,
rnh-2, rnp-5, rnt-1, rocf-1, rog-1, rol-3, rom-1, rom-4, romo-1, rop-1, rotr-1, row-1, rpa-2, rpac-19, rpb-11, rpb-12, rpb-2, rpb-3, rpb-4, rpb-7, rpb-8, rpc-1, rpia-1, rpl-10a, rpl-10L,
rpl-11.2, rpl-12, rpl-13, rpl-14, rpl-15, rpl-17, rpl-18, rpl-18A, rpl-19, rpl-21, rpl-22, rpl-23, rpl-23A.2, rpl-24, rpl-26, rpl-27A, rpl-28, rpl-29, rpl-3, rpl-31, rpl-34, rpl-35, rpl-35A, rpl-36, rpl-36A,
rpl-37A, rpl-38, rpl-39, rpl-4, rpl-41.2, rpl-5, rpl-6, rpl-7, rpl-7A, rpl-8, rpl-9, rplp-0, rplp-2.1, rpn-11, rpn-12, rpn-13, rpn-2, rpn-3, rpn-5, rpn-6.1, rpn-6.2, rpn-7, rpn-9, rpoa-1, rpoa-2,
rpr-1, rps-10, rps-12, rps-13, rps-14, rps-15, rps-15A, rps-16, rps-17, rps-18, rps-19, rps-20, rps-21, rps-23, rps-24, rps-25, rps-26, rps-27, rps-27A, rps-28, rps-29, rps-3, rps-3A, rps-4, rps-6,
rps-7, rps-8, rps-9, rpsa-1, rpt-2, rpt-3, rpt-4, rpt-6, rpy-1, rrc-1, rrn-4.12, rrn-4.13, rsa-2, rsd-3, rsf-1, rskd-1, rskn-1, rskn-2, rsks-1, rsl-24D1, rsp-1, rsp-2, rsp-3, rsp-5, rsp-6,
rsp-7, rsp-8, rsr-1, rsr-2, rsu-1, rsy-1, rtcb-1, rte-1, rte-3, rte-4, rtfo-1, rtw-5, rtw-6, rund-1, ruvb-1, ruvb-2, sac-2, sacm-1L, saeg-1, saeg-2, sago-1, sahd-1, sam-4, sams-1, samt-1,
sap-140, saps-1, sar-1, sas-5, sas-6, sas-7, sav-1, sax-1, sax-2, sax-7, sbp-1, sca-1, scav-1, scav-2, scav-3, scav-4, scav-5, scav-6, scc-1, scc-2, scc-3, scd-1, scl-2, scl-21, scly-1,
sco-1, scpl-1, scpl-3, scpr-1, sdc-1, sdc-2, sdc-3, sde-2, sdha-1, sdhb-1, sdhd-1, sdn-1, sdpn-1, sdz-1, sdz-11, sdz-35, sdz-8, sec-12, sec-15, sec-16A.1, sec-16A.2, sec-22, sec-24.1, sec-3, sec-5,
sec-61.A, sec-61.B, sec-61.G, sec-8, seip-1, sek-3, sek-4, sek-6, sel-12, sel-2, sel-5, sel-9, selt-1.1, sem-5, semo-1, sep-1, serp-1.1, serp-1.2, set-16, set-17, set-18, set-2, set-21, set-26, set-3,
set-4, set-8, sft-4, sftb-1, sftb-6, sfxn-1.2, sfxn-1.5, sfxn-5, sgca-1, sgcb-1, sgk-1, sgn-1, sgt-1, shc-1, shc-2, shc-3, shk-1, shpk-1, siah-1, sid-1, sid-2, sid-3, sid-5, simr-1, sin-3,
sip-1, sir-2.1, sir-2.2, ska-1, ska-3, skih-2, skn-1, sknr-1, skr-1, skr-16, skr-19, skr-21, skr-3, skr-4, skr-5, slc-17.2, slc-17.3, slc-17.9, slc-25A37, slc-25A42, slc-25A51, slc-30A9, slc-36.2, slc-36.3, slc-46A,
slc-9B.2, slcf-1, slcr-46.1, slcr-46.3, sld-2, slfl-5, slmp-1, slo-2, slr-2, slrp-1, sls-1.4, sls-2.1, sls-2.13, sls-2.14, sls-2.15, sls-2.16, sls-2.17, sls-2.18, sls-2.2, sls-2.3, sls-2.4, sls-2.5, sls-2.6, sls-2.7, sls-2.8,
sls-2.9, sluh-7, sly-1, sma-1, sma-10, sma-2, sma-3, sma-5, sma-6, sma-9, smap-1, smc-4, smc-6, smcl-1, smcr-8, smd-1, smf-3, smg-1, smg-2, smg-5, smg-8, smgl-1, smgl-2, smim-14, smk-1
